Organism: Rattus norvegicus
Source: TISSUES (Jensen lab), knowledge channel; confidence from 1 to 5
Aspect: BrendaTissueOBO

Genes annotated directly (3):
- Cspg4 (chondroitin sulfate proteoglycan 4): confidence 4, UniProtKB-RC
- Trib3 (tribbles pseudokinase 3): confidence 4, UniProtKB-RC
- Mpc1 (mitochondrial pyruvate carrier 1): confidence 4, UniProtKB-RC

Term: neuron
A grayish or reddish granular cell with specialized processes that is the fundamental functional unit of nervous tissue.
Identifier: BTO:0000938
Parent terms: part of nerve; part of nervous system
